Relations of Homo sapiens GXYLT2 in curated interaction databases, through Pathway Commons

GXYLT2 interacts with AVPR2 (BioGRID) [PMID 33961781]; BST1 (BioGRID) [PMID 33961781]; CCT6B (BioGRID) [PMID 33961781]; CD70 (IntAct/BioGRID) [PMID 28514442]; CLEC12B (BioGRID) [PMID 33961781]; FBL (IntAct/BioGRID) [PMID 26186194, 28514442]; HLA-DPA1 (IntAct/BioGRID) [PMID 28514442]; HSPA8 (BioGRID) [PMID 33961781]; KCNC4 (IntAct/BioGRID) [PMID 28514442]; KLRG2 (IntAct/BioGRID) [PMID 28514442, 33961781]; LDLRAD1 (BioGRID) [PMID 33961781]; MGAT4C (IntAct/BioGRID) [PMID 28514442, 33961781]; NEUROG3 (IntAct/BioGRID) [PMID 28514442, 33961781]; OS9 (BioGRID) [PMID 33961781]; PDGFRA (BioGRID) [PMID 33961781]; PPCS (BioGRID) [PMID 33961781]; RAMP2 (BioGRID) [PMID 33961781]; SCGB2A2 (IntAct/BioGRID) [PMID 28514442]; SRPK2 (BioGRID) [PMID 26167880]; TGOLN2 (BioGRID) [PMID 35696571]; TRIM25 (BioGRID) [PMID 29117863].